Pseudonaja textilis: curated Gene Ontology annotations
Source: UniProt-GOA
Evidence codes: EXP inferred from experiment; IDA direct assay; IPI physical interaction; ISS sequence or structural similarity

venom-mediated blood coagulation (biological process, GO:0044469)
- Q7SZN0 (Venom prothrombin activator pseutarin-C non-catalytic subunit): involved in, IDA in interaction with taxon 9606 PMID:12362232
- Q56VR3 (Venom prothrombin activator pseutarin-C catalytic subunit): involved in, IDA in interaction with taxon 9606 PMID:12362232

venom-mediated disruption of cell wall in another organism (biological process, GO:0044278)
- B5L5P9 (Textwaprin-a): involved in, ISS

extracellular region (cellular component, GO:0005576)
- U5KJJ1 (Cathelicidin-related peptide Pt_CRAMP1): located in, ISS
- Q9W7J6 (Short neurotoxin 7): located in, EXP PMID:16284125
- Q3HXY8 (Venom nerve growth factor 2): located in, ISS
- P59072 (Short neurotoxin N1): located in, EXP PMID:10518793
- U5KJM6 (Cathelicidin-related peptide Pt_CRAMP2): located in, ISS
- Q3HXY9 (Venom nerve growth factor 1): located in, ISS
- P13495 (Pseudonajatoxin b): located in, EXP PMID:3595609
- B5L5P9: located in, ISS
- Q9W7J5 (Pseudonajatoxin b homolog): located in, EXP PMID:11535126
- Q7SZN0: located in, IDA PMID:12362232
- Q9W7K0 (Short neurotoxin 3): located in, EXP PMID:16284125
- Q56VR3: located in, IDA PMID:12362232
- Q9W7J7 (Short neurotoxin 6): located in, EXP PMID:16284125
- P59073 (Short neurotoxin N2): located in, EXP PMID:10518793

protein-containing complex (cellular component, GO:0032991)
- Q7SZN0: part of, IDA PMID:12362232
- Q56VR3: part of, IDA PMID:12362232

metalloendopeptidase inhibitor activity (molecular function, GO:0008191)
- Q3HXY8: enables, ISS
- Q3HXY9: enables, ISS

protein binding (molecular function, GO:0005515)
- Q7SZN0: enables, IPI with UniProtKB:Q56VR3 PMID:12362232
- Q56VR3: enables, IPI with UniProtKB:Q7SZN0 PMID:12362232

serine-type endopeptidase activity (molecular function, GO:0004252)
- Q7SZN0: contributes to, IDA PMID:12362232
- Q56VR3: enables, EXP PMID:23869089; enables, IDA PMID:12362232
